# nose disease

Organism: Xenopus laevis
Source: Alliance of Genome Resources disease annotations
Evidence codes: IEA electronic annotation

Disorders of the nose, general or unspecified.

Associated genes (94):
- adrb2.L (adrenoceptor beta 2 L homeolog): implicated via orthology, IEA based on ADRB2 (Hsa)
- adrb2.S (adrenoceptor beta 2 S homeolog): implicated via orthology, IEA based on ADRB2 (Hsa)
- alox5.L (arachidonate 5-lipoxygenase L homeolog): marker via orthology, IEA based on ALOX5 (Hsa)
- alox5.S (arachidonate 5-lipoxygenase S homeolog): marker via orthology, IEA based on ALOX5 (Hsa)
- anxa1.2.L (annexin A1 gene 2 L homeolog): marker via orthology, IEA based on ANXA1 (Hsa)
- anxa1.2.S (annexin A1 gene 2 S homeolog): marker via orthology, IEA based on ANXA1 (Hsa)
- anxa1.3.L (annexin A1 gene 3 L homeolog): marker via orthology, IEA based on ANXA1 (Hsa)
- anxa1.3.S (annexin A1 gene 3 S homeolog): marker via orthology, IEA based on ANXA1 (Hsa)
- anxa1.L (annexin A1 gene 1 L homeolog): marker via orthology, IEA based on ANXA1 (Hsa)
- anxa1.S (annexin A1 gene 1 S homeolog): marker via orthology, IEA based on ANXA1 (Hsa)
- bdnf.L (brain-derived neurotrophic factor L homeolog): marker via orthology, IEA based on BDNF (Hsa)
- bdnf.S (brain-derived neurotrophic factor S homeolog): marker via orthology, IEA based on BDNF (Hsa)
- cat.2.L (catalase, gene 2 L homeolog): marker via orthology, IEA based on CAT (Hsa)
- cat.2.S (catalase, gene 2 S homeolog): marker via orthology, IEA based on CAT (Hsa)
- cat.3.L (catalase, gene 3 L homeolog): marker via orthology, IEA based on CAT (Hsa)
- cat.3.S (catalase, gene 3 S homeolog): marker via orthology, IEA based on CAT (Hsa)
- cat.L (catalase, gene 1 L homeolog): marker via orthology, IEA based on CAT (Hsa)
- ccl20.L (C-C motif chemokine ligand 20 L homeolog): marker via orthology, IEA based on CCL20 (Hsa)
- ccl20.S (C-C motif chemokine ligand 20 S homeolog): marker via orthology, IEA based on CCL20 (Hsa)
- ccr2.L (chemokine (C-C motif) receptor 2 L homeolog): marker via orthology, IEA based on CCR2 (Hsa)
- ccr2.S (chemokine (C-C motif) receptor 2 S homeolog): marker via orthology, IEA based on CCR2 (Hsa)
- chia.S (chitinase acidic S homeolog): marker via orthology, IEA based on CHIA (Hsa)
- chit1.S (chitinase 1 (chitotriosidase) S homeolog): marker via orthology, IEA based on CHIT1 (Hsa)
- cysltr1.L (cysteinyl leukotriene receptor 1 L homeolog): implicated via orthology, IEA based on CYSLTR1 (Hsa)
- cysltr1.S (cysteinyl leukotriene receptor 1 S homeolog): implicated via orthology, IEA based on CYSLTR1 (Hsa)
- egr1.L (early growth response 1 L homeolog): marker via orthology, IEA based on EGR1 (Hsa)
- egr1.S (early growth response 1 S homeolog): marker via orthology, IEA based on EGR1 (Hsa)
- fas.S (Fas cell surface death receptor S homeolog): marker via orthology, IEA based on FAS (Hsa)
- fgf1.L (fibroblast growth factor 1 L homeolog): marker via orthology, IEA based on FGF1 (Hsa)
- fgf1.S (fibroblast growth factor 1 S homeolog): marker via orthology, IEA based on FGF1 (Hsa)
- fgf2.L (fibroblast growth factor 2 L homeolog): marker via orthology, IEA based on FGF2 (Hsa)
- fgf2.S (fibroblast growth factor 2 S homeolog): marker via orthology, IEA based on FGF2 (Hsa)
- gstm1.S (glutathione S-transferase mu 1 S homeolog): implicated via orthology, IEA based on GSTM1 (Hsa)
- gstt1.L (glutathione S-transferase theta 1 L homeolog): implicated via orthology, IEA based on GSTT1 (Hsa)
- hgf.L (hepatocyte growth factor L homeolog): marker via orthology, IEA based on HGF (Hsa)
- hgf.S (hepatocyte growth factor S homeolog): marker via orthology, IEA based on HGF (Hsa)
- ifng.L (interferon gamma L homeolog): marker via orthology, IEA based on IFNG (Hsa)
- ifng.S (interferon gamma S homeolog): marker via orthology, IEA based on IFNG (Hsa)
- igf1.L (insulin like growth factor 1 L homeolog): marker via orthology, IEA based on IGF1 (Hsa)
- igf1.S (insulin like growth factor 1 S homeolog): marker via orthology, IEA based on IGF1 (Hsa)
- il10.L (interleukin 10 L homeolog): marker via orthology, IEA based on IL10 (Hsa)
- il10.S (interleukin 10 S homeolog): marker via orthology, IEA based on IL10 (Hsa)
- il16.L (interleukin 16 L homeolog): marker via orthology, IEA based on IL16 (Hsa)
- il16.S (interleukin 16 S homeolog): marker via orthology, IEA based on IL16 (Hsa)
- il26.L (interleukin 26 L homeolog): marker via orthology, IEA based on IL22 (Hsa)
- il5ra.L (interleukin 5 receptor subunit alpha L homeolog): marker via orthology, IEA based on IL5RA (Hsa)
- il5ra.S (interleukin 5 receptor subunit alpha S homeolog): marker via orthology, IEA based on IL5RA (Hsa)
- jun.L (jun proto-oncogene L homeolog): marker via orthology, IEA based on JUN (Hsa)
- jun.S (jun proto-oncogene S homeolog): marker via orthology, IEA based on JUN (Hsa)
- kdr.L (kinase insert domain receptor L homeolog): marker via orthology, IEA based on KDR (Hsa)
- kdr.S (kinase insert domain receptor S homeolog): marker via orthology, IEA based on KDR (Hsa)
- lepr.L (leptin receptor L homeolog): marker via orthology, IEA based on LEPR (Hsa)
- lepr.S (leptin receptor S homeolog): marker via orthology, IEA based on LEPR (Hsa)
- mbl2.L (mannose binding lectin 2 L homeolog): marker via orthology, IEA based on MBL2 (Hsa)
- met.L (MET proto-oncogene, receptor tyrosine kinase L homeolog): marker via orthology, IEA based on MET (Hsa)
- met.S (MET proto-oncogene, receptor tyrosine kinase S homeolog): marker via orthology, IEA based on MET (Hsa)
- mmp1.L (matrix metallopeptidase 1 L homeolog): marker via orthology, IEA based on MMP1 (Hsa)
- mmp1.S (matrix metallopeptidase 1 S homeolog): marker via orthology, IEA based on MMP1 (Hsa)
- mmp2.S (matrix metallopeptidase 2 S homeolog): marker via orthology, IEA based on MMP2 (Hsa)
- mmp9.2.L (matrix metallopeptidase 9 gene 2 L homeolog): marker via orthology, IEA based on MMP9 (Hsa) | implicated via orthology, IEA based on MMP9 (Hsa)
- mmp9.2.S (matrix metallopeptidase 9 gene 2 S homeolog): marker via orthology, IEA based on MMP9 (Hsa) | implicated via orthology, IEA based on MMP9 (Hsa)
- mmp9.S (matrix metallopeptidase 9 gene 1 S homeolog): marker via orthology, IEA based on MMP9 (Hsa) | implicated via orthology, IEA based on MMP9 (Hsa)
- muc5ac.L (mucin 5AC, oligomeric mucus/gel-forming L homeolog): marker via orthology, IEA based on MUC5AC (Hsa)
- muc5ac.S (mucin 5AC, oligomeric mucus/gel-forming S homeolog): marker via orthology, IEA based on MUC5AC (Hsa)
- nos2.L (nitric oxide synthase 2 L homeolog): marker via orthology, IEA based on NOS2 (Hsa)
- nos2.S (nitric oxide synthase 2 S homeolog): marker via orthology, IEA based on NOS2 (Hsa)
- nos3.L (nitric oxide synthase 3 L homeolog): marker via orthology, IEA based on NOS3 (Hsa)
- pde4d.L (phosphodiesterase 4D L homeolog): implicated via orthology, IEA based on PDE4D (Hsa)
- pde4d.S (phosphodiesterase 4D S homeolog): implicated via orthology, IEA based on PDE4D (Hsa)
- ppp1r9b.L (protein phosphatase 1 regulatory subunit 9B L homeolog): marker via orthology, IEA based on PPP1R9B (Hsa)
- ppp1r9b.S (protein phosphatase 1 regulatory subunit 9B S homeolog): marker via orthology, IEA based on PPP1R9B (Hsa)
- ptgs1.S (prostaglandin-endoperoxide synthase 1 S homeolog): marker via orthology, IEA based on PTGS1 (Hsa)
- ptgs2.L (prostaglandin-endoperoxide synthase 2 L homeolog): marker via orthology, IEA based on PTGS2 (Hsa)
- ptgs2.S (prostaglandin-endoperoxide synthase 2S homeolog): marker via orthology, IEA based on PTGS2 (Hsa)
- sod1.L (superoxide dismutase 1 L homeolog): marker via orthology, IEA based on SOD1 (Hsa)
- sod1.S (superoxide dismutase 1 S homeolog): marker via orthology, IEA based on SOD1 (Hsa)
- sod2.L (superoxide dismutase 2 L homeolog): marker via orthology, IEA based on SOD2 (Hsa)
- sod2.S (superoxide dismutase 2 S homeolog): marker via orthology, IEA based on SOD2 (Hsa)
- sod3.L (superoxide dismutase 3 L homeolog): marker via orthology, IEA based on SOD3 (Hsa)
- sod3.S (superoxide dismutase 3 S homeolog): marker via orthology, IEA based on SOD3 (Hsa)
- stat3.L (signal transducer and activator of transcription 3 gene 1 L homeolog): implicated via orthology, IEA based on STAT3 (Hsa)
- tgfb1.L (transforming growth factor beta 1 L homeolog): marker via orthology, IEA based on TGFB1 (Hsa)
- tgfb1.S (transforming growth factor beta 1 S homeolog): marker via orthology, IEA based on TGFB1 (Hsa)
- tlr2.L (toll like receptor 2 L homeolog): marker via orthology, IEA based on TLR2 (Hsa)
- tlr2.S (toll like receptor 2 S homeolog): marker via orthology, IEA based on TLR2 (Hsa)
- tlr7.L (toll like receptor 7 L homeolog): marker via orthology, IEA based on TLR7 (Hsa)
- tnc.L (tenascin C L homeolog): marker via orthology, IEA based on TNC (Hsa)
- tnc.S (tenascin C S homeolog): marker via orthology, IEA based on TNC (Hsa)
- tnf.L (tumor necrosis factor L homeolog): implicated via orthology, IEA based on TNF (Hsa)
- tnf.S (tumor necrosis factor S homeolog): implicated via orthology, IEA based on TNF (Hsa)
- tnfrsf1a.L (TNF receptor superfamily member 1A L homeolog): marker via orthology, IEA based on TNFRSF1A (Hsa)
- tnfrsf1a.S (TNF receptor superfamily member 1A S homeolog): marker via orthology, IEA based on TNFRSF1A (Hsa)
- vegfa.L (vascular endothelial growth factor A L homeolog): marker via orthology, IEA based on VEGFA (Hsa)
- vegfa.S (vascular endothelial growth factor A S homeolog): marker via orthology, IEA based on VEGFA (Hsa)

Further genes annotated to more specific terms (142):
tlr3.L tlr8.L tns1.L tns1.S irak4.L cd28.L c3.S cd86.S tbxa2r.L prkra.L c5ar1.L cfb.S tp53.L il4r.L serpine1.S cdkn1a.L ltc4s.2.L il6.L fga.S apoa4.L gpx3.L cd40.S gstp1.L hnmt.L serpine1.L
ccl5.L sox2.S sox2.L c5ar1.S lta.L apoa4.S tbxa2r.S clu.L il18.L il22ra1.L hdc.S crhr1.2.L lep.S clec16a.S f2.L pdgfb.L hnmt.S clec16a.L adam13.S cdkn1a.S edn1.L il4r.S ctla4.L f2.S smarcb1.S
f2rl1.L adam13.L ptger2.L cd40lg.L bdkrb2.S ptger2.S ntrk1.S c4a.L cyp27b1.S wdr36.S gsto1.S il1r1.S casp1.L lpp.S cd28.S smarcb1.L il18.S ngfr.L ngf.S hdc.L ngf.L cfb.L anxa2.S cyp2d6.S tlr6.L
il13ra2.S glcci1.S crhr1.2.S ctla4.S mif.L alox5ap.L il13ra2.L cd40lg.S tlr9.L npsr1.L anxa2.L il1b.L il22ra1.S edn1.S adipoq.S prdm1.S f2rl1.S rora.S rora.L cd86.L casp1.S hmox1.L nr3c1.L tbx21.S cftr.L
cd40.L pdgfb.S ercc1.L cftr.S ngfr.S lpp.L cdc42.L wdr36.L txnl4a.S il1b.S lta.S emsy.S pcdh1.L tp53.S gpx3.S sftpa1.L tbx21.L pcdh1.S ace.L c3ar1.L emsy.L glcci1.L cyp27b1.L cdc42.S fga.L
nod1p.L lep.L cdhr3.L bdkrb2.L c3.L ntrk1.L gsto1.L ccl5.S nr3c1.S nod1.S alox5ap.S prdm1.L dnah5.L il6.S hmox1.S xpc.L adipoq.L

Identifier: DOID:2825
Synonyms: disorder of the nose; nasal disease; Nasal Diseases; Nasal Disorder; nasal disorders; nose diseases
Parent terms: is a Otorhinolaryngologic Diseases; is a upper respiratory tract disease
Child terms with annotated genes: paranasal sinus disease (45); nasal cavity disease (185); Nasal Polyps (6); Nose Neoplasms (23)
